Organism: Homo sapiens
Source: miEAA, GO Annotations indirect mature

microRNAs (63):
- hsa-miR-10a-5p
- hsa-miR-10b-5p
- hsa-miR-1289
- hsa-miR-1305
- hsa-miR-135a-5p
- hsa-miR-135b-5p
- hsa-miR-181d-3p
- hsa-miR-192-3p
- hsa-miR-3135b
- hsa-miR-3158-5p
- hsa-miR-3179
- hsa-miR-3190-5p
- hsa-miR-3198
- hsa-miR-3202
- hsa-miR-339-5p
- hsa-miR-34a-3p
- hsa-miR-3613-3p
- hsa-miR-3663-3p
- hsa-miR-3672
- hsa-miR-3926
- hsa-miR-4252
- hsa-miR-4267
- hsa-miR-4271
- hsa-miR-4294
- hsa-miR-4309
- hsa-miR-431-5p
- hsa-miR-4421
- hsa-miR-4432
- hsa-miR-4486
- hsa-miR-451b
- hsa-miR-4649-5p
- hsa-miR-4684-5p
- hsa-miR-4696
- hsa-miR-4740-3p
- hsa-miR-4747-5p
- hsa-miR-4786-5p
- hsa-miR-4793-3p
- hsa-miR-508-5p
- hsa-miR-5196-5p
- hsa-miR-548c-3p
- hsa-miR-548s
- hsa-miR-558
- hsa-miR-5583-3p
- hsa-miR-5699-3p
- hsa-miR-593-3p
- hsa-miR-627-3p
- hsa-miR-6512-3p
- hsa-miR-661
- hsa-miR-6720-5p
- hsa-miR-6722-5p
- hsa-miR-6729-5p
- hsa-miR-6732-3p
- hsa-miR-6818-3p
- hsa-miR-6849-3p
- hsa-miR-6864-3p
- hsa-miR-6869-5p
- hsa-miR-6895-3p
- hsa-miR-766-3p
- hsa-miR-769-5p
- hsa-miR-7703
- hsa-miR-924
- hsa-miR-92a-3p
- hsa-miR-939-3p

microRNA set: negative regulation of very-low-density lipoprotein particle remodeling (GO:0010903)
